Organism: Mus musculus
Source: miEAA, miRWalk GO mature

microRNAs (4):
mmu-miR-15a-5p, mmu-miR-24-3p, mmu-miR-340-5p, mmu-miR-34b-5p

microRNA set: GO0022843 voltage gated cation channel activity
